# ZNF410 (zinc finger protein 410)

Organism: Homo sapiens
Source: ChEA3 tissue library, circulatory
Content: genes co-expressed with the factor in samples of this tissue

Co-expressed genes (300):
KANSL2, RTCB, RP11-1415C14.3, THOC5, SENP3-EIF4A1, RARS1, ORC5, EIF3M, ZFP69, ADSL, ZNF695, KARS1, RAE1, POLR1B, SLC25A14, AL022067.1, VPS35, APTX, CHCHD3, PRH1-PRR4, SARS1, EIF3I, ELP4, AAGAB, PRPF4,
NUP37, POLR3C, ZNF45, PWP1, PLRG1, CLIC1, RTN4IP1, DERA, DDX47, CCT2, SSC4D, TARS1, ACTRT3, ZW10, CPSF3, MCRS1, CCT3, MRPL39, RNF14, ZNF816-ZNF321P, RP11-62J1.3, ZNF547, C2orf42, TPI1, TSR1,
KATNA1, RP11-673C5.1, GPN1, FASTKD3, TSNAX-DISC1, NUP93, FASTKD5, EIF2S1, PSMC4, RP11-23J9.7, UMPS, THAP9, TCP1, STMN1P1, DUS2, FAM86JP, MED8, VBP1, COPS3, EIF2B3, SLC25A17, PRIMPOL, RAN, BEX5, ZNF214,
ACTL6A, LARS2, EIF3D, POLR2C, IFT52, SLC35B1, UBC, SLC22A16, GHITM, AC064850.4, NUP35, GPHRB, FASTKD4, TBCE, TMX2, GART, SF3B3, HACL1, TADA1, SYS1, VDAC1, RAB41, AADAT, PMS2P4, WDR53,
GS1-124K5.12, AIMP2, BNIP1, POC5, AARS1, ZNF184, RPL12P14, CWF19L1, NUP88, RPLP0, ABCF2, CCT5, AC010547.9, EEF2KMT, PSMD14, DCAF13, DRG1, ZDHHC4, DBIL5P, AC125232.1, FUNDC1, KRT18P37, GNL2, RP13-228J13.5, RABEPK,
SNX32, TPI1P2, CCT7, HAUS7, UTP14A, ZFP1, RP11-201K10.3, UBE2T, RARS2, WDR46, MRPS22, BORA, RUVBL2, CTD-2339M3.1, TSPAN1, ABCA17P, RRP36, ARFGAP2, JAGN1, ZNF565, EEF1B2, DCPS, OGFOD1, BUD13, DCAF13P3,
HAX1, TBC1D26, HMGN4, ERICH6, ZNF684, PHKA1P1, POLR3F, SNRPCP3, CCT8, DUX4L37, VDAC3, CIAPIN1, KRT18P7, DENND10P1, GCSHP5, CCT4, DRC5, PCID2, MAGOH3P, TAF1A, ACTG1P20, ZFP69B, TNPO3, AKAP17BP, SUCLG1,
IARS1, RP11-618P13.1, MRPS9, CCDC138, RPS20P35, NUDCD1, ZKSCAN5, TSFM, SRBD1, MLH1, HDAC3, TASP1, C6orf52, PHF5A, LDHB, ZNF16, WDR3, DAMA-236L13.20, NECTIN4, ILF2, PKD1L3, SKIC8, TRIM60P14, STOML2, CLDN22,
RP11-108M9.5, RPP40, POU5F1P5, AP000654.5, EXOSC10, CLCN3P1, MRTO4, DRG2, RP11-101E3.5, SLC6A2, GRM5, HROB, OSCP1, TXNDC9, RIBC2, NME1, HDAC8, THEM5, MKS1, KLF17, HS6ST2, CDC123, RP11-500M8.7, SYCP2L, RNF34,
AC013264.1, CCNB1, GJD4, HBS1L, RAP1GDS1, RP11-744K17.8, STPG2, RPL26L1, EEF1E1P1, C8orf76, PIGC, DPCD, POLR1E, RP11-144O23.8, AAR2, LIPT1, ACSBG2, CH17-39B16.1, DUTP1, HSF2, NDUFAF4P2, RP11-637O19.3, VDAC2, C4orf50, ERAL1,
NAE1, FARS2, ZNF816, PRKAG1, SOHLH2, DDX31, RP11-278C7.1, MRPS18B, ALKBH3, DUSP12, C12orf56, RP1-309K20.6, XRCC5, MDGA2, BTF3L4P2, RP11-84C10.1, RP11-560B16.5, RP11-26H16.1, NUP54, RP4-614O4.11, COQ3, ACAT2, RP11-142C4.4, EIF3B, DADB-127H9.10,
AC092573.2, CHD1L, ZNF420, INTS13, RP11-198M15.1, RTF2, INTS12, STIP1, RPF2P1, OXT, COX6A1P3, GAPDHP32, ATP6V0E1P2, AC009263.2, DCAF13P1, RP11-56B16.2, AP1B1P1, TIMM23, PRMT5, CUL1, GLRX3, RP11-321L2.3, TUBA1A, AK2, BCS1L
